Organism: Homo sapiens
Source: DSigDB
Evidence: Therapeutic Target Database

Inhibitor (4):
- CA1 (carbonic anhydrase 1)
- CA2 (carbonic anhydrase 2)
- CA4 (carbonic anhydrase 4)
- CA9 (carbonic anhydrase 9)

Compound: Sulfamide
